GO term: cGMP transport
Species: Mus musculus
Database: Gene Ontology annotations
Description: The directed movement of cyclic GMP (cGMP), into, out of or within a cell.
Identifier: GO:0070731
Synonyms: cyclic GMP transport
Parent terms: is a guanine nucleotide transport; is a purine ribonucleotide transport; is a cyclic nucleotide transport
Aspect: biological process
Evidence codes: IEA electronic annotation; ISO sequence orthology

Genes annotated directly (1):
- Abcc5 (ATP-binding cassette, sub-family C member 5): involved in, IEA; ISO
